Cell type: Alveolar type II (ATII) cell, Lung
Species: Homo sapiens
Database: CellMarker 2.0
Cell Ontology: CL:0002063
Papers: Single-Cell Transcriptomic Analysis of Human Lung Provides Insights into the Pathobiology of Pulmonary Fibrosis. American journal of respiratory and critical care medicine 2019 (PMID 30554520) | Clinical analysis and pluripotent stem cell-based model reveal possible impacts of ACE2 and lung progenitor cell on infants vulnerable to COVID-24. Theranostics 2021 (PMID 33500718)
Tissue: Lung
Condition: normal

Marker genes (5):
- SFTPB (surfactant protein B): experiment (PMID 33500718)
- ABCA3 (ATP binding cassette subfamily A member 3): experiment (PMID 33500718)
- SFTPC (surfactant protein C): experiment (PMID 30554520, 33500718)
- LAMP3 (lysosome associated membrane protein 3): experiment (PMID 30554520)
- MUC1 (mucin 1, cell surface associated): experiment (PMID 33500718)
